# lysophosphatidic acid acyltransferase activity

Organism: Macaca mulatta
Source: Gene Ontology annotations
Aspect: molecular function
Evidence codes: IBA biological aspect of ancestor; IEA electronic annotation

Catalysis of the transfer of acyl groups from an acyl-CoA to lysophosphatidic acid to form phosphatidic acid.

Genes annotated directly (6):
- ABHD4 (abhydrolase domain containing 4, N-acyl phospholipase B): enables, IBA
- ABHD5 (abhydrolase domain containing 5, lysophosphatidic acid acyltransferase): enables, IBA; IEA
- ABHD8 (abhydrolase domain containing 8): enables, IBA
- LPCAT1 (lysophosphatidylcholine acyltransferase 1): enables, IEA; IBA
- LPCAT2 (lysophosphatidylcholine acyltransferase 2): enables, IBA; IEA
- LPCAT4 (lysophosphatidylcholine acyltransferase 4): enables, IEA; IBA

Genes annotated directly: enables, IEA (5):
- GPAT3 (glycerol-3-phosphate acyltransferase 3)
- SH3GLB1 (SH3 domain containing GRB2 like, endophilin B1)
- GPAT4 (glycerol-3-phosphate acyltransferase 4)
- AGPAT3 (1-acylglycerol-3-phosphate O-acyltransferase 3)
- PNPLA3 (patatin like phospholipase domain containing 3)

Further genes annotated to more specific terms (5):
- AGPAT4 (1-acylglycerol-3-phosphate O-acyltransferase 4)
- AGPAT1 (1-acylglycerol-3-phosphate O-acyltransferase 1)
- AGPAT5 (1-acylglycerol-3-phosphate O-acyltransferase 5)
- LCLAT1 (lysocardiolipin acyltransferase 1)
- AGPAT2 (1-acylglycerol-3-phosphate O-acyltransferase 2)

Identifier: GO:0042171
Synonyms: LPAAT activity
Parent terms: is a lysophospholipid acyltransferase activity
Child terms with annotated genes: 1-acylglycerol-3-phosphate O-acyltransferase activity (11)
